Organism: Danio rerio
Source: Alliance of Genome Resources disease annotations
Evidence codes: IEA electronic annotation

Associated genes (191):
- kcnb2a: implicated via orthology, IEA based on KCNB2 (Hsa)
- calm3a: implicated via orthology, IEA based on Calm1 (Rno), Calm2 (Rno), Calm3 (Rno)
- adcyap1a: implicated via orthology, IEA based on ADCYAP1 (Hsa)
- nrxn3b: implicated via orthology, IEA based on NRXN3 (Hsa)
- grm8a: implicated via orthology, IEA based on GRM8 (Hsa)
- gad1b: implicated via orthology, IEA based on GAD1 (Hsa)
- fosab: marker via orthology, IEA based on Fos (Rno)
- htr1b: implicated via orthology, IEA based on HTR1B (Hsa)
- ahr1a (aryl hydrocarbon receptor 1a): marker via orthology, IEA based on AHR (Hsa)
- si:dkey-222h21.12: marker via orthology, IEA based on Ggt1 (Rno)
- si:ch73-59p9.2: marker via orthology, IEA based on Ggt1 (Rno)
- bptf: implicated via orthology, IEA based on BPTF (Hsa)
- fosaa: marker via orthology, IEA based on Fos (Rno)
- pdyn: implicated via orthology, IEA based on PDYN (Hsa) | marker via orthology, IEA based on PDYN (Hsa), Pdyn (Rno)
- fmn1: implicated via orthology, IEA based on FMN1 (Hsa)
- calm1b: implicated via orthology, IEA based on Calm1 (Rno), Calm2 (Rno), Calm3 (Rno)
- si:ch73-236c18.3: marker via orthology, IEA based on Ggt1 (Rno)
- ggt1a: marker via orthology, IEA based on Ggt1 (Rno)
- nkain2 (sodium/potassium transporting ATPase interacting 2): implicated via orthology, IEA based on NKAIN2 (Hsa)
- tas2r200.1: implicated via orthology, IEA based on TAS2R16 (Hsa)
- hmgb1b: marker via orthology, IEA based on HMGB1 (Hsa)
- htr1ab: implicated via orthology, IEA based on HTR1A (Hsa)
- slc6a1b: implicated via orthology, IEA based on SLC6A1 (Hsa)
- tlr4ba: marker via orthology, IEA based on TLR4 (Hsa)
- adra2a: marker via orthology, IEA based on Adra2a (Rno) | implicated via orthology, IEA based on ADRA2A (Hsa)
- ago1: implicated via orthology, IEA based on AGO1 (Hsa)
- avp: marker via orthology, IEA based on AVP (Hsa), Avp (Rno)
- calm1a: implicated via orthology, IEA based on Calm1 (Rno), Calm2 (Rno), Calm3 (Rno)
- slc2a1a: implicated via orthology, IEA based on Slc2a1 (Rno)
- fyna: implicated via orthology, IEA based on FYN (Hsa)
- ces2a: marker via orthology, IEA based on CES1 (Hsa)
- creb1a: marker via orthology, IEA based on Creb1 (Rno) | implicated via orthology, IEA based on CREB1 (Hsa), Creb1 (Rno)
- oprm1: implicated via orthology, IEA based on OPRM1 (Hsa)
- aldh2.1: implicated via orthology, IEA based on ALDH2 (Hsa)
- appb: marker via orthology, IEA based on App (Rno)
- npy2r: implicated via orthology, IEA based on NPY2R (Hsa)
- oprk1: implicated via orthology, IEA based on OPRK1 (Hsa) | marker via orthology, IEA based on OPRK1 (Hsa), Oprk1 (Rno)
- grm8b: implicated via orthology, IEA based on GRM8 (Hsa)
- prl2: marker via orthology, IEA based on PRL (Hsa)
- mgll (monoglyceride lipase): marker via orthology, IEA based on Mgll (Rno)
- dgcr8: implicated via orthology, IEA based on DGCR8 (Hsa)
- oprd1b: implicated via orthology, IEA based on OPRD1 (Hsa)
- tbx19: implicated via orthology, IEA based on TBX19 (Hsa)
- ngfrb: marker via orthology, IEA based on Ngfr (Rno)
- cacna1c: marker via orthology, IEA based on Cacna1c (Rno)
- kcnb2b: implicated via orthology, IEA based on KCNB2 (Hsa)
- gdnfa: implicated via orthology, IEA based on Gdnf (Rno) | marker via orthology, IEA based on GDNF (Hsa)
- nucb2a: marker via orthology, IEA based on Nucb2 (Rno)
- mapk1: implicated via orthology, IEA based on Mapk1 (Rno)
- vwf: marker via orthology, IEA based on VWF (Hsa)
- npy: implicated via orthology, IEA based on NPY (Hsa)
- slc29a1b: implicated via orthology, IEA based on Slc29a1 (Mmu) | marker via orthology, IEA based on Slc29a1 (Rno)
- grin2aa: implicated via orthology, IEA based on GRIN2A (Hsa)
- pnocb: implicated via orthology, IEA based on Pnoc (Rno)
- pknox2: implicated via orthology, IEA based on PKNOX2 (Hsa)
- calm2a: implicated via orthology, IEA based on Calm1 (Rno), Calm2 (Rno), Calm3 (Rno)
- tlr3: marker via orthology, IEA based on TLR3 (Hsa)
- gpsm1a: implicated via orthology, IEA based on Gpsm1 (Rno)
- maptb: marker via orthology, IEA based on Mapt (Rno)
- ntrk2a: implicated via orthology, IEA based on NTRK2 (Hsa)
- cyp3a65 (cytochrome P450, family 3, subfamily A, polypeptide 65): implicated via orthology, IEA based on Cyp3a2 (Rno), Cyp3a23-3a1 (Rno)
- bmal1a (basic helix-loop-helix ARNT like 1a): implicated via orthology, IEA based on BMAL1 (Hsa)
- slc6a4a: implicated via orthology, IEA based on SLC6A4 (Hsa)
- dagla: marker via orthology, IEA based on Dagla (Rno)
- angpt1: implicated via orthology, IEA based on ANGPT1 (Hsa)
- gabbr1b: implicated via orthology, IEA based on GABBR1 (Hsa); IEA based on GABBR1 (Hsa), Gabbr1 (Rno)
- tacr3a: implicated via orthology, IEA based on TACR3 (Hsa)
- sigmar1: implicated via orthology, IEA based on SIGMAR1 (Hsa) | marker via orthology, IEA based on Sigmar1 (Rno)
- crhb (corticotropin releasing hormone b): implicated via orthology, IEA based on Crh (Rno)
- insrb: implicated via orthology, IEA based on InR (Dme)
- ahr1b: marker via orthology, IEA based on AHR (Hsa)
- fynb: implicated via orthology, IEA based on FYN (Hsa)
- pnoca: implicated via orthology, IEA based on Pnoc (Rno)
- adh5l: implicated via orthology, IEA based on ADH1B (Hsa), ADH1C (Hsa), ADH4 (Hsa)
- grm5b: implicated via orthology, IEA based on Grm5 (Rno)
- akt1: implicated via orthology, IEA based on Akt1 (Rno)
- nucb2b: marker via orthology, IEA based on Nucb2 (Rno)
- gphna: marker via orthology, IEA based on Gphn (Rno)
- cyp3c4: implicated via orthology, IEA based on Cyp3a2 (Rno), Cyp3a23-3a1 (Rno)
- gpsm1b: implicated via orthology, IEA based on Gpsm1 (Rno)
- ttc12: implicated via orthology, IEA based on TTC12 (Hsa)
- gemin4: implicated via orthology, IEA based on GEMIN4 (Hsa)
- prl: marker via orthology, IEA based on PRL (Hsa)
- bdnf (brain derived neurotrophic factor): implicated via orthology, IEA based on BDNF (Hsa) | marker via orthology, IEA based on Bdnf (Rno)
- si:ch1073-209e23.1: implicated via orthology, IEA based on FMN1 (Hsa)
- tlr2: marker via orthology, IEA based on TLR2 (Hsa)
- cyp3c3: implicated via orthology, IEA based on Cyp3a2 (Rno), Cyp3a23-3a1 (Rno)
- appa: marker via orthology, IEA based on App (Rno)
- pde4bb: implicated via orthology, IEA based on PDE4B (Hsa)
- chrna3 (cholinergic receptor, nicotinic, alpha 3): implicated via orthology, IEA based on CHRNA3 (Hsa)
- per2 (period circadian clock 2): marker via orthology, IEA based on PER2 (Hsa)
- tas2r200.2: implicated via orthology, IEA based on TAS2R16 (Hsa)
- cpe: implicated via orthology, IEA based on CPE (Hsa)
- ccser1: implicated via orthology, IEA based on CCSER1 (Hsa)
- oxtra: implicated via orthology, IEA based on OXTR (Hsa); IEA based on OXTR (Hsa), Oxtr (Rno)
- fkbp5: implicated via orthology, IEA based on FKBP5 (Hsa) | marker via orthology, IEA based on Fkbp5 (Rno)
- adh8a: implicated via orthology, IEA based on ADH1B (Hsa), ADH1C (Hsa), ADH4 (Hsa)
- ltk: implicated via orthology, IEA based on ALK (Hsa)
- ccka: implicated via orthology, IEA based on CCK (Hsa)
- ntsr1: implicated via orthology, IEA based on NTSR1 (Hsa)
- cdk20: implicated via orthology, IEA based on CDK20 (Hsa)
- gstt1b: implicated via orthology, IEA based on GSTT1 (Hsa)
- tph2: implicated via orthology, IEA based on TPH2 (Hsa)
- cyp2y3: marker via orthology, IEA based on CYP2C9 (Hsa)
- drd1b (dopamine receptor D1b): implicated via orthology, IEA based on Drd1 (Rno)
- gabrb3 (gamma-aminobutyric acid type A receptor subunit beta3): implicated via orthology, IEA based on GABRB3 (Hsa)
- oprl1 (opiate receptor-like 1): implicated via orthology, IEA based on Oprl1 (Rno)
- gad1a: implicated via orthology, IEA based on GAD1 (Hsa)
- rela (RELA proto-oncogene, NF-kB subunit a): implicated via orthology, IEA based on Rela (Rno)
- drd4a: implicated via orthology, IEA based on DRD4 (Hsa)
- cckb: implicated via orthology, IEA based on CCK (Hsa)
- lepb: marker via orthology, IEA based on LEP (Hsa) | implicated via orthology, IEA based on LEP (Hsa)
- slc6a1a: implicated via orthology, IEA based on SLC6A1 (Hsa)
- gabrg2: implicated via orthology, IEA based on GABRG2 (Hsa)
- ncam1b: implicated via orthology, IEA based on NCAM1 (Hsa)
- cyp3c1: implicated via orthology, IEA based on Cyp3a2 (Rno), Cyp3a23-3a1 (Rno)
- hmgb1a: marker via orthology, IEA based on HMGB1 (Hsa)
- ar: implicated via orthology, IEA based on AR (Hsa)
- alk: implicated via orthology, IEA based on ALK (Hsa)
- ankk1 (ankyrin repeat and kinase domain containing 1): implicated via orthology, IEA based on ANKK1 (Hsa)
- oxt: marker via orthology, IEA based on AVP (Hsa), Avp (Rno)
- calm2b: implicated via orthology, IEA based on Calm1 (Rno), Calm2 (Rno), Calm3 (Rno)
- oxtrb: implicated via orthology, IEA based on OXTR (Hsa); IEA based on OXTR (Hsa), Oxtr (Rno)
- pomcb: marker via orthology, IEA based on POMC (Hsa), Pomc (Rno)
- rps6kb1b: implicated via orthology, IEA based on S6k (Dme)
- oprd1a: implicated via orthology, IEA based on OPRD1 (Hsa)
- bmal1b: implicated via orthology, IEA based on BMAL1 (Hsa)
- creb1b: implicated via orthology, IEA based on CREB1 (Hsa), Creb1 (Rno) | marker via orthology, IEA based on Creb1 (Rno)
- htr2aa: implicated via orthology, IEA based on HTR2A (Hsa), Htr2a (Rno); IEA based on HTR2A (Hsa) | marker via orthology, IEA based on Htr2a (Rno)
- gstt1a: implicated via orthology, IEA based on GSTT1 (Hsa)
- ngfa: marker via orthology, IEA based on NGF (Hsa), Ngf (Rno)
- insra: implicated via orthology, IEA based on InR (Dme)
- slc6a4b: implicated via orthology, IEA based on SLC6A4 (Hsa)
- camk4 (calcium/calmodulin dependent protein kinase IV): implicated via orthology, IEA based on CAMK4 (Hsa)
- aldh2.2 (aldehyde dehydrogenase 2 family member, tandem duplicate 2): implicated via orthology, IEA based on ALDH2 (Hsa)
- chrnb3b: implicated via orthology, IEA based on CHRNB3 (Hsa)
- ntrk2b: implicated via orthology, IEA based on NTRK2 (Hsa)
- calm3b: implicated via orthology, IEA based on Calm1 (Rno), Calm2 (Rno), Calm3 (Rno)
- il1fma: marker via orthology, IEA based on IL1RN (Hsa)
- htr1aa: implicated via orthology, IEA based on HTR1A (Hsa)
- htr3a (5-hydroxytryptamine receptor 3A): marker via orthology, IEA based on Htr3a (Rno); IEA based on HTR3A (Hsa) | implicated via orthology, IEA based on HTR3A (Hsa)
- cart2: implicated via orthology, IEA based on CARTPT (Hsa)
- si:zfos-411a11.2: marker via orthology, IEA based on CYP2C9 (Hsa)
- rgs6 (regulator of G protein signaling 6): implicated via orthology, IEA based on RGS6 (Hsa)
- drd2b: implicated via orthology, IEA based on DRD2 (Hsa) | marker via orthology, IEA based on Drd2 (Rno)
- slc6a2: implicated via orthology, IEA based on SLC6A2 (Hsa)
- slc29a1a: marker via orthology, IEA based on Slc29a1 (Rno) | implicated via orthology, IEA based on Slc29a1 (Mmu)
- comta (catechol-O-methyltransferase a): implicated via orthology, IEA based on COMT (Hsa)
- gabrd: marker via orthology, IEA based on Gabrd (Rno)
- nr3c2: marker via orthology, IEA based on Nr3c2 (Rno)
- lepa: implicated via orthology, IEA based on LEP (Hsa) | marker via orthology, IEA based on LEP (Hsa), Lep (Rno)
- drd2a: implicated via orthology, IEA based on DRD2 (Hsa) | marker via orthology, IEA based on Drd2 (Rno)
- grin2ab: implicated via orthology, IEA based on GRIN2A (Hsa)
- ago2: implicated via orthology, IEA based on AGO2 (Hsa)
- chrnb3a: implicated via orthology, IEA based on CHRNB3 (Hsa)
- drd4-rs: implicated via orthology, IEA based on DRD4 (Hsa)
- zgc:77938: implicated via orthology, IEA based on ADH1B (Hsa), ADH1C (Hsa), ADH4 (Hsa)
- gabbr1a: implicated via orthology, IEA based on GABBR1 (Hsa); IEA based on GABBR1 (Hsa), Gabbr1 (Rno)
- ncam1a: implicated via orthology, IEA based on NCAM1 (Hsa)
- gphnb: marker via orthology, IEA based on Gphn (Rno)
- drd4b: implicated via orthology, IEA based on DRD4 (Hsa)
- tacr3l: implicated via orthology, IEA based on TACR3 (Hsa)
- srd5a1: implicated via orthology, IEA based on SRD5A1 (Hsa)
- comtb: implicated via orthology, IEA based on COMT (Hsa)
- nrxn3a: implicated via orthology, IEA based on NRXN3 (Hsa)
- cnr1: marker via orthology, IEA based on Cnr1 (Rno)
- gad2: implicated via orthology, IEA based on GAD2 (Hsa)
- adcyap1b: implicated via orthology, IEA based on ADCYAP1 (Hsa)
- nrm: implicated via orthology, IEA based on NRM (Hsa)
- rps6kb1a: implicated via orthology, IEA based on S6k (Dme)
- nr3c1: implicated via orthology, IEA based on NR3C1 (Hsa), Nr3c1 (Rno)
- dbi: implicated via orthology, IEA based on DBI (Hsa)
- pde4ba: implicated via orthology, IEA based on PDE4B (Hsa)
- adh8b: implicated via orthology, IEA based on ADH1B (Hsa), ADH1C (Hsa), ADH4 (Hsa)
- npy2rl (neuropeptide Y receptor Y2, like): implicated via orthology, IEA based on NPY2R (Hsa)
- arrb2b (arrestin, beta 2b): marker via orthology, IEA based on Arrb2 (Rno)
- slc1a2b: implicated via orthology, IEA based on Slc1a2 (Rno)
- mc4r: implicated via orthology, IEA based on Mc4r (Rno)
- zgc:56622: implicated via orthology, IEA based on AKR1C3 (Hsa)
- gdnfb: implicated via orthology, IEA based on Gdnf (Rno) | marker via orthology, IEA based on GDNF (Hsa)
- gabra2a: implicated via orthology, IEA based on GABRA2 (Hsa)
- slc1a2a: implicated via orthology, IEA based on Slc1a2 (Rno)
- ngfb (nerve growth factor b (beta polypeptide)): marker via orthology, IEA based on NGF (Hsa), Ngf (Rno)
- htr2ab: marker via orthology, IEA based on Htr2a (Rno) | implicated via orthology, IEA based on HTR2A (Hsa), Htr2a (Rno); IEA based on HTR2A (Hsa)
- bmal2: implicated via orthology, IEA based on BMAL2 (Hsa)
- rgs4: implicated via orthology, IEA based on RGS4 (Hsa)
- igf1ra: implicated via orthology, IEA based on InR (Dme)
- pomca: marker via orthology, IEA based on POMC (Hsa), Pomc (Rno)
- mapk3: implicated via orthology, IEA based on Mapk3 (Rno)
- igf1rb: implicated via orthology, IEA based on InR (Dme)
- grm5a: implicated via orthology, IEA based on Grm5 (Rno)

Disease: alcohol dependence
A substance dependence that is characterized by tolerance, withdrawal symptoms, increasing use, persistent desire to decrease consumption, time spent obtaining or recovering from alcohol caused by a physical and psychological dependence on alcohol.
Identifier: DOID:0050741
Synonyms: alcohol addiction; alcoholism
Parent terms: is a Alcohol-Related Disorders; is a substance dependence
